# Shwachman-Diamond Syndrome 2

Organism: Homo sapiens
Source: Rat Genome Database disease ontology annotations
Evidence codes: IAGP association of genotype and phenotype

A disease characterized by exocrine pancreatic dysfunction, hematopoietic abnormalities, short stature, and metaphyseal dysplasia. (OMIM)

Genes annotated directly (1):
- EFL1 (elongation factor like GTPase 1): IAGP from ClinVar; IAGP from OMIM; IAGP from ClinVar PMID:25741868; 1 more

Identifier: DOID:9009168
Synonyms: SDS2
Parent terms: is a bone development disease; is a exocrine pancreatic insufficiency; is a bone marrow disease
